GO term: N-acetylglucosaminyl-proteoglycan 4-beta-glucuronosyltransferase activity
Species: Rattus norvegicus
Database: Gene Ontology annotations
Description: Catalysis of the reaction: 3-O-{alpha-D-GlcNAc-[(1->4)-beta-D-GlcA-(1->4)-alpha-D-GlcNAc](n)-(1->4)-beta-D-GlcA-(1->3)-beta-D-Gal-(1->3)-beta-D-Gal-(1->4)-beta-D-Xyl}-L-seryl-[protein] + UDP-alpha-D-glucuronate = 3-O-{[(1->4)-beta-D-GlcA-(1->4)-alpha-D-GlcNAc](n+1)-(1->4)-beta-D-GlcA-(1->3)-beta-D-Gal-(1->3)-beta-D-Gal-(1->4)-beta-D-Xyl}-L-seryl-[protein] + H+ + UDP.
Identifier: GO:0050509
Synonyms: N-acetylglucosaminyl-proteoglycan 4-b-glucuronosyltransferase activity
Parent terms: is a glucuronosyltransferase activity
Aspect: molecular function
Evidence codes: IBA biological aspect of ancestor; IEA electronic annotation; ISO sequence orthology

Genes annotated directly (2):
- Ext1 (exostosin glycosyltransferase 1): enables, IEA; ISO
- Ext2 (exostosin glycosyltransferase 2): contributes to, IEA; ISO | enables, IBA; IEA; ISO
